microRNA set: skeletal muscle cell differentiation
Species: Homo sapiens
Database: miEAA, miRPathDB GO Biological process mature

microRNAs (12):
- hsa-miR-27a-3p
- hsa-miR-27b-3p
- hsa-miR-212-3p
- hsa-miR-6826-5p
- hsa-miR-92a-3p
- hsa-miR-590-5p
- hsa-miR-21-3p
- hsa-miR-339-3p
- hsa-miR-145-5p
- hsa-miR-144-3p
- hsa-miR-494-3p
- hsa-miR-128-3p
